Organism: Mus musculus
Source: Enrichr library KOMP2 Mouse Phenotypes 2022
Set type: genes associated with a phenotype
Resource: https://www.mousephenotype.org/

Genes (11):
- Acad10 (acyl-Coenzyme A dehydrogenase family, member 10)
- Cln8 (CLN8 transmembrane ER and ERGIC protein)
- G2e3 (G2/M-phase specific E3 ubiquitin ligase)
- Gls2 (glutaminase 2 (liver, mitochondrial))
- Klhl12 (kelch-like 12)
- Miga2 (mitoguardin 2)
- Phka1 (phosphorylase kinase alpha 1)
- Slc5a2 (solute carrier family 5 (sodium/glucose cotransporter), member 2)
- Smpdl3a (sphingomyelin phosphodiesterase, acid-like 3A)
- Stk32a (serine/threonine kinase 32A)
- Vps13b (vacuolar protein sorting 13B)

Gene list: Steatosis (MPATH:622)
